MZ in ventrolateral prefrontal cortex
Homo sapiens, Harmonizome dataset Allen Brain Atlas Prenatal Human Brain Tissue Gene Expression Profiles

Set type: tissue
Association: gene-tissue associations by differential expression of gene across tissues
Measurement: gene expression by microarray

High expression (830):
PCDHB1, WIZ, CDK16, GOLGA2, MPRIP, RNF10, REPIN1, PACS2, LINC01000, LOC100287825, PHF2, BRD1, SAMD1, CRAMP1, MKNK2, ARHGEF18, OSBPL7, MAZ, LOC440311, NPIPB5, LOC346329, EBF4, LOC645937, FLJ42627, UBXN6,
USF2, EIF4EBP2, SHANK1, SLED1, GDF2, MUS81, GNA11, LY9, NPIPB8, TLX1, ARNT2, GJA4, BAG6, RABL6, YEATS2, TMSB4Y, DLX4, LGALS13, WTIP, TMT1B, NPIPB4, MCF2L, LOC100133150, NCKAP5L, FUT7,
ZMIZ2, NINL, ZNF574, ELANE, GOLGA2P11, LOC441124, MICAL1, BMP1, TMEM120B, KDM4B, LOC730234, SH2B2, MTCL2, APC2, CLEC16A, GATD1, B4GALNT4, MST1R, LOC100294391, TTBK1, SCRIB, TNS2, C3orf49, PML, ZNF853,
TRIM28, NPIPA5, OR51I2, DVL1, GHDC, HIP1R, IRGC, GOLGA7B, NF2, GLYR1, YBX3, LINC00304, FOXF2, CICP22, IGLON5, LOC653602, ARK2C, LINC01114, NCS1, LINC00671, KRABD3, FGFBP2, ZNF785, KDM6B, VASH1,
ARHGAP33, DUSP8, DGAT1, MAP2K2, NPIPA3, TAGLN, PABPC4, GOLGA2P10, GUCY2D, SSC5D, CYP3A43, PDCL2, NCOR1P1, B3GAT1, HSF1, GOLGA2P5, PPP1R14B, EGFL8, ANKRD13B, LINC02870, SLC22A25, FAM193A, CD34, EIF3L, CES2,
ENG, DAZAP1, TTYH3, ARSJ, RAB43, TBC1D13, NOP53, DENND4B, TET2, ILF3, LOC100288893, CAMSAP3, UGT3A1, PKD1P1, MAMDC4, SARM1, AMIGO3, SEPTIN3, PPP1R12C, HCG18, ZNF85, ACACA, NPIPB15, GDAP1L1, CTDNEP1,
NECTIN2, DOCK6, FOXS1, SLCO2A1, LINC01001, SEMA6B, ZNF629, MICALL1, ELMOD3, CAVIN3, VSIG2, ECM1, NBPF10, NBPF8, GP1BB, NRBP2, HDAC6, CICP26, FLT1, LOC730110, ELAC2, TSC2, RNF126, SBF1, LOC440461,
TBC1D16, RBM15B, ZSWIM4, NBPF11, LSS, HTRA3, WFIKKN1, WDR86, KCTD5, SDK1, FCN3, MAMSTR, EIF3C, CFP, RNH1, FBRSL1, SRM, NOL4L, ZNF714, LRP3, LOC407835, PCDHB8, SLC38A11, KRTAP5-7, CDH5,
GTPBP1, ZNF358, MYH9, IQCN, CLDN15, GML, TIE1, RBBP4P1, ZNF91, MNT, MYO5A, TENT4A, REG4, MROH7, TMEM88, IRAK1, TTC3, LOC642852, LOC643923, RRN3P3, ACSL5, LAMA5, CSNK1G2, RGS12, FBXL6,
CFAP57, ZNF962P, SCX, TBX2, LOC100287869, ZNF429, NBPF15, JPH3, OBSCN-AS1, OBSCN, ZNF730, LINC00342, HES2, PEDS1-UBE2V1, PGF, OR6C75, FAM131B, ZNF117, PSPN, COL4A1, CUX2, FCAR, SNAI3-AS1, FAM20A, ZNF234,
ATN1, ABCB9, MYOC, SOX12, ZNF479, SH3RF3, ANKS6, ZNF609, ARVCF, P2RY10, TRMT61A, REG3A, FOXB2, LIMK1, NKIRAS2, MAP3K10, SLC52A3, CTIF, GOLGA3, ZNF595, ELAVL3, FBRS, SOX17, MLLT6, CIC,
UBL4B, PLCXD1, FBN3, TMEM204, ZNF141, ADD1, CPZ, PPP1R18, CCM2L, SLC35E2B, OR2H1, WNT3, FGD1, ZNF8, ZNF728, ADGRA2, HIC1, TLNRD1, TMEM86B, MAGEB1, RPTOR, FOXC1, MIB2, GRAMD1A, ANKRD24,
MTA1, ZNF66, MCM3AP, SHANK3, ZNF737, CCDC57, SNF8, MAPKAPK5, LOC100130507, SACK1H, CXorf38, TAF3, ANKRD11, PFAS, EPHA2, TPRN, SMAD6, RHOBTB2, TAB1, STK24, COL4A2, CAPN8, ZNF592, HDAC5, FXYD5,
PPP1R9B, NEURL1, BEGAIN, TSPEAR-AS2, ZNF56P, DUSP8P1, MAMLD1, CARM1, ZZEF1, WIPI1, GMEB2, FGR, PIDD1, TSC1, GDF15, TBX15, POLRMT, CAPN10, TNFRSF6B, TGFBRAP1, ACAP3, TAF4B, ACP7, JPX, RNASE1,
CYP20A1, OLFML2A, KIF13B, CLEC3B, ZBTB7A, NBPF3, RHD, WBP1, MYCT1, PRR12, ARHGAP4, ZBTB16, MYLK2, VPS26B, UCP3, CD52, RHOT2, TMEM145, ZNF43, PRSS27, FSCN1, MAP3K3, LAMC3, PSMG3-AS1, ZNF600,
NID2, SPINK5, GTF2F1, LOC729683, COL6A1, KIAA0319L, CETP, ZRSR2, RBFOX2, EPB41, PDPR, GPBAR1, NR2F2-AS1, KLF2, ZBTB17, NSMF, TRIM10, KLRD1, MELTF, TMEM119, RSPRY1, TAAR6, CASP2, SRRM3, RAD54L2,
SCMH1, LINC01102, RAB39A, RNASE10, MAP2K5, IMPDH1, ITGA5, SMAGP, CDC42EP5, PEX6, KIF21B, ZNF512B, ZNF74, FOXL2, ADCY4, LONP1, ITIH5, VLDLR-AS1, PARP6, NAPSB, CLASP1, ZNF208, MAGEB3, TAF1C, VSTM2L,
GOLGA6L1, RPS4Y2, FAM53A, CCL13, EHD2, SELENOO, TEAD4, XRCC1, TUBGCP6, SAMD14, MTCL3, COL18A1, ZNF787, IQSEC3, FOXN3, ROBO4, CNGB3, MEX3D, SMARCC2, THRA, NAV2, PABPC1, OR1D4, EVL, CAPN15,
LINC00997, PRX, MSX1, ZNF676, PLPPR3, PMM2, LILRB5, CCDC85C, RAMP2, RGS5, SPIRE2, ADAMTS13, STRA6, ZNF665, ZNF880, MVB12B, ZFTA, TGFB1, CTBP1, TNN, OLFML1, DPYSL4, KLF13, MTHFR, YIF1B,
SERPINA3, ARHGDIB, CSAG1, SELE, BICD2, FAM225A, RHBDF1, CIZ1, GJC2, SMTN, FCRL5, DRC12, CYTH3, DLX3, HSPA12B, IQCF6, CD248, ID1, KIF26B, PHF12, TMEM8B, TESK1, ZNF492, MTSS2, PRRC2B,
RBPMS2, RNPEPL1, HCFC1, PART1, STAB1, SLC9A8, ZNF736, ZBTB5, WFIKKN2, EGFLAM, SOX7, UNC5B, GPR171, LOC401357, SZT2, ZCCHC14, MED25, MAN2B1, DDX10P2, SEMA3G, LOC283788, PACS1, CTBP1-DT, COL3A1, EFNA1,
CDA, LRRC15, SLC38A3, WASL, MGA, ESAM, MAP7D1, OMD, CMKLR1, BRD3, SELENON, CLDN1, IFITM1, ZNF826P, CTNNBL1, TTC28, DGKZ, PPP1R16A, SLC38A5, GRIN2C, TRAF7, MAGEA2, LZTS1, EIF3LP3, SCARB1,
UTF1, BCL6B, RPS6KA2, CSRP2, APOL3, VPS35L, NOXA1, FAM174B, DHX37, CSF1R, SMARCD1, CABLES2, DLG5, STK32B, MATCAP1, DSCR10, TUFM, AFF2, ZNF506, ZNF587, NCOR1, HYI, SRCIN1, MDGA1, PDPK1,
CCDC192, CRACD, FAM167B, DOP1B, PTGDR, FIZ1, SLC6A13, PAQR3, PKN1, ACVRL1, ST3GAL3, IFITM2, TCN2, INA, BCR, COPZ2, RBM10, POGLUT3, ULK1, ACTA2, PANX2, LINC02210, LRRC14, CD27-AS1, ZNF575,
RNF31, ARL4C, NPLOC4, MIER2, ISG20, GADD45B, TLCD2, PRRC2A, LOC100128361, CRIPAK, APLNR, UBE2L3, SH3BP5L, LETR1, ZNF813, D2HGDH, ZNF503-AS1, POM121L8P, SHC3, KMT2B, NES, HPCAL1, R3HDM2, DYSF, C10orf62,
ZNF598, ZNF500, SMG6, GIGYF1, ZNF761, INO80E, GRK6, MAFB, FBXL18, MGC27345, ZNF726, S100A11, RANBP10, LEPR, ANKRD16, THPO, FRMPD3, NHSL3, MS4A15, COBLL1, FLRT1, ZNF213, SLN, SLC35A4, RNF157,
POU6F1, SULT1B1, HGFAC, BAG1, DPPA5, MUSTN1, LOC100131479, CDAN1, STING1, AICDA, NPAS1, POU3F3, CCDC97, GALNT2, SP100, LMNA, COL1A2, EYA1, ALAS2, COTL1, EHD3, SHC2, TGM1, RFNG, WDR24,
GIT1, WNK4, SIX1, SIN3B, FBLN2, SEMA4G, XDH, ATG4D, CEP131, LOC645769, HBZ, ADAM2, SLC13A4, LOC100272216, FBF1, NELFB, HTR3A, OR56B1, GRM2, TSBP1, GAK, TRAPPC2, OSR1, CLDN17, ZYX,
SEMA3B, CSAG4, DAB2, GALNS, AGO2, COL28A1, SNAPC4, DUX4L3, SLC43A1, CLEC14A, GPR4, GATAD2A, ZNF681, ZNF430, MS4A6A, UBE2MP1, RP9P, PMS2P3, MCHR2-AS1, XAF1, ALDH18A1, GNAS, RRN3P1, DDA1, IGF2,
TP63, TMC5, PLAC1, ID3, MAGEA9, STK10, EEF2, MYOF, ZNF713, TEPSIN, PXDNL, KCTD7, DDX11L5, SSBP4, MGAT5B, TCF15, ATXN7L2, PRKCSH, AKNAD1, LOC100130700, FLJ33534, OSBPL5, FN1, ABCB1, MYOG,
CLASRP, CEP170B, CFH, C2CD4B, CAVIN1, GPATCH4, ARHGAP1, TRIOBP, NPDC1, KRT83, CSDE1, LINC01003, RBPMS, CCDC177, LINC00619, POMZP3, PNLIP, REX1BD, SLC22A6, PTGDS, LOC90784, LYL1, NMNAT2, RAX, CYP27C1,
SUPT6H, PHRF1, GIMAP7, FOXF1, IL7, OTUD6A, PMS2P4, BCAM, FOXH1, FBN1, PRRX2, PHACTR4, JPH4, LENG8, CRIP1, ICAM2, ZNF317, KRT31, SWSAP1, TNNI2, RNF208, CCL8, KLK8, SPTBN2, VARS1,
POM121B, KRTAP3-2, RELN, GYPB, CLEC1B, DDX55, POU3F1, TMEM250, VPS37C, NSD2, UGT2B28, DSP, HBA1, IZUMO1R, PRPF6, PLEKHM2, ZNF160, ZFAT, HEXA-AS1, C1QTNF4, RPS13, RAB35, SLC38A10, GAREM1, CXCL12,
KHSRP, HBM, RPL11, A4GALT, SERPIND1

Low expression (502):
C1DP3, C1D, PGM3, LANCL1, IFT70A, SEL1L, DNAJC10, PIGK, MICU2, RAP1B, PEX3, SEC23IP, MRPS14, TAB2, EMC2, NUDT12, GCA, CCPG1, TM2D1, PPT1, LACTB2, RPGRIP1L, GTPBP10, HSPA13, SLC25A51P1,
NUP62CL, FANCL, SPIN4, DNAJC25, CHM, RBM41, AUH, PSMD12, PPM1B, CRB2, MRPL17, BLTP1, LYPLAL1, GALC, SLC35F4, IFT57, LMBR1, TMED1, PARD6B, ETFRF1, PER3, LMBRD1, FIGNL2, DPH6, CISD1,
UFM1, GHITM, RAPGEF6, TAMM41, STXBP3, SLC25A36, CDC50A, ABHD13, RNFT1, WBP11P1, WBP4, KRT8P45, TMEM209, SAXO2, SNX16, SLC25A40, ACBD3, SEC24B, CYP2U1, TMEM231, DCBLD1, AGR3, RPAP3, PEBP4, MIB1,
TRIM54, XPO1, ZMYM1, SAV1, ALG6, TM9SF3, DNAJB14, LZTFL1, CAPZA2, VAPA, APOL5, SSB, TNK1, PDHX, COMMD8, RAB5A, COA5, AGPS, LHX8, PIK3C2A, LINC00977, CLDN12, DLG1, SPART, CIMAP3,
CCDC127, IMPA1, MAP2K1, FATE1, TMEM106B, BRMS1L, IPO11, PEX12, MED31, IQCF3, ASPH, LOC729222, FBXL4, BCKDHB, DMAC1, FER1L5, STAM2, ERMP1, PDHB, GOLPH3L, CASD1, YEATS4, B3GALNT1, GORAB, PI16,
TMEM41B, POC5, BCAS2, FEZF1, NSFP1, COMP, RASAL1, UQCC4, MS4A7, PRXL2C, SELENOF, PPAT, GMFB, PECR, GP9, ARL6, PDCD10, PEX7, LRPPRC, CPE, NAMPT, MRPL35, NAA20, C11orf97, ATPSCKMT,
GTF2H3, SPICE1, TSNAX, CLVS2, TSPAN3, SPTLC1, GON7, ERO1A, NIM1K, CLCN3, TMED5, RCOR3, STK38L, ACTR6, MORF4, CIPC, C5orf24, DPY30, SELENOT, POU5F1, DNAAF11, C5orf15, WDPCP, ANAPC13, EEF1E1,
ZDBF2, CANX, ZFAND6, FAAH2, SVOPL, BNIP3L, BAG4, TMEM33, RNF19A, ZNF438, ANAPC4, STYX, LDHA, DTD2, VKORC1L1, ZFPM2, MOB4, CIART, SEC24D, RAD21, RPGR, YARS2, TMEM60, CHAC2, SCOC,
PACRG, TMEM14B, METTL15, JKAMP, ZNF267, NFKB2, IBTK, RAVER2, PPP1R8, TMEM126B, TMEM116, SKIL, OPN5, DDX3X, RAB3GAP2, SH3RF2, PIWIL3, FBXO47, RPRD1A, ARMC10, TMEM67, C10orf88, AHI1, LCA5L, MRPS28,
STRN3, ASB12, HNRNPH2, ENPP4, SDHD, SYNE3, TMEM9, VPS13A, HSD17B6, ALG14, VPS36, COL7A1, AMACR, SHLD2, KCTD3, LVRN, ITM2B, TM7SF3, TRIM61, IFT80, DYNLRB2, ERLEC1, NAA30, FAM117A, EPN1,
CDC73, FAM91A1, CYLD, GK, DUSP19, ABHD10, NAA38, PPM1A, MTFP1, IMMP1L, SOCS5, TIMM8B, ZFR, H4C3, MORF4L1, TMED10, BBS10, ZMYM2, RAD9B, DNAJC19, YIPF5, TMED10P1, ZNF576, CENPQ, COQ2,
ZSCAN1, MTMR6, SDHAF3, AGPAT5, MRPL3, EID3, SUCLA2, ARL6IP1, GRAMD2A, LINC03042, HELQ, UBQLN2, THAP1, TIMCCP1, TTC33, SAMD13, DCTN1-AS1, ODAD3, METAP2, FXYD3, FLJ37035, WDR75, C2CD3, CFAP97, VCPKMT,
GPR160, EFCAB7, SNAPC1, USP53, DNAJB9, NPHP1, THBS4, EIF4E, HSPA4L, ATAD1, MTERF3, TRHDE, ACTR10, PIGB, LNPK, CHPF, FAM3C, SENP8, TBC1D15, POGLUT1, CFAP43, KLK10, FGF16, THAP5, C8orf76,
COPS8, ZNF189, AZIN2, GABRQ, PGAP2, SCAI, HCP5B, ELAVL2, ARMC9, DRC1, RBM45, TFAMP1, HIGD1A, ARSB, RCN2, BSPRY, WNT10A, SLC71A1, BORCS7, GLO1, GDAP1, LILRA4, TMEM128, TNFSF9, TTC5,
MOV10L1, CT45A6, USF3, MLF1, C17orf75, USP14, ZNF544, B4GALT4, SMIM30, CNIH1, LINC01465, SCARB2, C1GALT1, UNC50, DNAAF4, ZNF229, SDHAF4, RAB23, PAIP1, ZNF284, PPP1R15B, HSPA9, WDR17, ATP6AP2, B9D2,
TMEM17, NTSR2, MASTL, SLCO1B7, RHEB, PCMTD1, CMSS1, ZNF585B, NIPSNAP3A, TMEM70, FBXO3, LIG4, ZSCAN20, P4HA1, USP45, NIPSNAP2, OSTCP1, MKX, XCL1, B9D1, SLC18B1, PIGN, SLC11A2, DCK, LYSMD3,
SAMTOR, LOC200726, LRRC34, CHORDC1, COX11, ALCAM, MSH3, FAM199X, SPDYA, GET1, C9orf72, RAD51B, SCAMP1, MBLAC2, TEX29, ISCA2, RPS6KA6, UBE2N, RIF1, PRPF39, TMEM50B, PGRMC1, HACL1, CCNA1, NDFIP1,
COPB1, ANKRD52, PTPRA, HLA-DPB2, SPANXA1, IFNGR1, SFRP5, ZNF518A, MEST, BUB1B, MSANTD4, CUL4B, SERF1B, ZBBX, GTF2E1, KRT8, TNKS2, CYB561D2, ZNF624, HTR7, RETREG1, DONSON, MFAP3L, SLC49A4, CNOT11,
MARCKS, GCLC, TATDN3, ZNF222, ZNF214, SLC60A2, GABARAPL2, OR8D2, IL36RN, SAXO6, DYNC2LI1, ATP11C, LOC100049716, TMED7, HCFC2, NIF3L1, ATG5, TDRD9, NSUN6, TMX3, ANKRD7, RIBC1, WDR41, NEK7, OSTC,
ENOPH1, CCDC82, TOGARAM1, SRP9, CASP3, TBC1D8, TRAM1, ESCO1, ARMH3, IL4, UEVLD, MTRF1, SERF1A, NDUFB5, UFL1, IFT38, NUBPL, KLHDC2, ZSCAN30, SCO1, CHMP5, STBD1, PAGE4, SLC22A5, FAM47B,
UGT8, SCN4A
